Organism: Homo sapiens
Source: Probes & Drugs

Targets (5):
- CYP2D6 (cytochrome P450 family 2 subfamily D member 6 (gene/pseudogene)): biochemical pActivity 4.95
- KDM4E (lysine demethylase 4E): biochemical pActivity 4.6
- LMNA (lamin A/C): biochemical pActivity 7.1
- NPC1 (NPC intracellular cholesterol transporter 1): biochemical pActivity 5.4
- RAB9A (RAB9A, member RAS oncogene family): biochemical pActivity 5.45

Compound: PD230148
